congenital heart defects, multiple types, 5
Homo sapiens, GenCC gene-disease validity submissions

Identifier: MONDO:0060663

Genes (1):
- GATA5 (GATA binding protein 5): limited (autosomal dominant, Ambry Genetics); limited (unknown, Labcorp Genetics (formerly Invitae)) PMID:23031282 PMID:23289003; moderate (autosomal dominant, PanelApp Australia) PMID:22961344 PMID:23289003; moderate (autosomal recessive, PanelApp Australia) PMID:27066509 PMID:28180938
